Organism: Homo sapiens
Source: Human Phenotype Ontology gene annotations

Genes with this phenotype in their diseases (5):
- FGF3 (fibroblast growth factor 3): deafness with labyrinthine aplasia, microtia, and microdontia (OMIM:610706, 13/13)
- FOXI3 (forkhead box I3): craniofacial microsomia 2 (OMIM:620444, 1/10)
- MED12 (mediator complex subunit 12): FG syndrome 1 (OMIM:305450, 7/7)
- TBX15 (T-box transcription factor 15): pelviscapular dysplasia (OMIM:260660)
- TWIST2 (twist family bHLH transcription factor 2): Barber-Say syndrome (OMIM:209885, 8/12); ablepharon macrostomia syndrome (OMIM:200110, 10/10)

Phenotype: Microtia, first degree
Presence of all the normal ear components and the median longitudinal length more than two standard deviations below the mean.
Identifier: HP:0011266
Synonyms: First-degree microtia
Parent terms: is a Microtia
